Organism: Homo sapiens
Source: DisGeNET, curated associations
Class: Mental or Behavioral Dysfunction

Associated genes (9):
- APP (amyloid beta precursor protein): score 0.40; CTD; 1 papers
- CLU (clusterin): score 0.35; CTD; 1 papers
- PICALM (phosphatidylinositol binding clathrin assembly protein): score 0.33; CTD; 1 papers
- BIN1 (bridging integrator 1): score 0.31; CTD; 1 papers
- CACNA1C (calcium voltage-gated channel subunit alpha1 C): score 0.31; CTD; 1 papers
- SORL1 (sortilin related receptor 1): score 0.31; CTD; 1 papers
- CR1 (complement C3b/C4b receptor 1 (Knops blood group)): score 0.30; CTD; 1 papers
- NECTIN2 (nectin cell adhesion molecule 2): score 0.30; CTD; 1 papers
- TAFA2 (TAFA chemokine like family member 2): score 0.30; CTD; 1 papers

Disease: Mental deterioration
UMLS: C0234985
